Organism: Homo sapiens
Source: Harmonizome dataset GeneRIF Biological Term Annotations
Set type: biological term
Association: gene-biological term associations from literature-supported statements describing functions of genes
Measurement: association by literature curation

Genes (1319):
ORM1 CFLAR CLDN16 GSTM1 VEGFB BMP1 MMP1 CDX1 ERCC2 ID3 CXCR4 F3 APOBEC3G PF4 PTEN HLA-DRB4 KIDINS220 KCNMA1 SLC7A11 ACVR2A BCL2L2 KRT13 CTNNB1 NFATC2 FCGRT
MME NR2C2 GCH1 SKP2 IL4 MARCHF8 SLC6A4 STIM1 CFH TRPV3 CST3 CTSB SPC25 FASLG TRIM28 NF2 PANX1 CHD4 ZBTB17 POLR1C ZDHHC5 GZMA PAPPA IRF2 IFN1@
ERVK-6 RPS6KA1 TNFRSF10B CYP2D6 HLA-A EFNA1 LCT NMNAT2 PECAM1 RGCC GMEB1 CXCL8 P2RY11 TAC3 DOK1 YAP1 PRKD2 TSPY1 RECQL ANPEP TNFRSF4 YWHAZ TRPV6 GNAI3 ROCK2
KCNJ2 ANXA3 ABCA1 WNK1 IFNA1 RNASE1 CD1A ANXA2 RAC2 CCN2 CP RAB6A REV1 ORAI1 CHST1 ALDH5A1 ABCG2 BAG6 APOL1 CALCA F7 INHBB PREP PDYN MUC1
TIMP1 SNAPIN APP SIRT3 KCTD10 CLEC1B CD44 BCL2L12 SAMHD1 ARHGEF3 PTX3 EGFR RXFP4 BARD1 PLA2G6 XIAP STAB2 CLCN6 NDEL1 COL2A1 COMT CDX2 NAB2 ASB2 TASP1
LRRC4 SVIP NCF1 MMP2 FSTL1 KLF5 PTGER4 MLXIP PRNP LATS2 GNRHR BASP1 TXN SORT1 GTF2A1 CASP12 TP53 BIK BCL2L1 PTGS2 ACKR5 EDEM1 PDZK1 PDCD10 ATXN1
PAWR GSK3A KIT RIGI TRPC3 FPR2 GPX1 ITGB5 PLAT ALCAM SCNN1G TLR3 FCER1G POLR1A CSF3R SST SP1 MYC IL10 LRP6 CASP8 CNOT9 SLC4A1 FGFBP3 GCC2
SS18 FDPS MYOC PTPN22 BAX GABRA1 MIR122 HSPA9 FCAR DRD2 MTDH HSD3B1 ICAM1 RHOA WLS IL18BP SLC26A3 TRIM22 ANO1 SERPINB5 NOTCH4 GNA11 SDC1 STAP2 TXNRD2
ALOX15 TBPL1 SOX2 RGL2 CTSW ZNF335 ASAH1 MC4R RNU6-1 HSP90B1 MAML1 AMH PRKACA SPARC AHR APEX1 CYP27A1 PER3 CLEC12A SUMO2 FECH DYNC1LI1 PLA2G3 RTN3 AREG
APBB1 VCAN DAPK1 KDM1A RASD1 GSTM2 CDKN1A CCR5 ADRB2 MCM2 USP15 NKRF JMJD6 ITPK1 PPARG MCM7 CD4 GRIN1 ATXN3 PINK1 ACTR8 MIR105-2 TRPM7 HNF1A BACE1
TRAF3IP2 MEN1 KCNN3 C5 MC1R INS NCK1 BTRC APC NTSR1 ARHGDIA DDB2 A4GALT FKBP5 ATP1B1 CREBZF SLC22A5 BTG2 IL7 HOXC10 ZFP36 TSHR NOX4 CALCRL KNG1
NKX2-1 AKR1C2 FASN XRCC1 MAP1LC3A ERCC6 PLG TP63 MAP3K5 CDKN1C GNAS RB1 BDKRB2 ERBB2 ATF4 TTR CFTR P2RY12 CDC6 BMPR1B RNLS EDN1 NGF GSK3B PKM
INSL5 CYP2C19 FOXO3 PSIP1 BRCA1 ITM2B RNU1-4 TNF TRPV4 THRB HSD11B1 CNGA1 CYTH2 GHR AKT2 RAB11A PTGER2 NOSIP HBEGF FKBP1A RASSF2 PDGFRA HMBS OTULIN CX3CL1
NFE2L2 FN1 TXNIP XRN2 MFN2 TRB VCAM1 RARRES2 PLAU FURIN CYP1B1 BMPR1A JAK2 FNBP1 MIR101-1 MIR377 AGT ST14 USF1 ANKRD1 AHSG GLP1R SLC29A1 NME2 TNC
CLEC4G CDC73 FPR1 MIF MIR34A MIR23A APLN HNF1B PTK2B SYVN1 SREBF1 IGF1R TERT SUMO1 MCL1 GH2 TNFRSF9 MIB1 ADO SNURF FOXP3 INPPL1 NR1I2 KPNB1 TARDBP
TFPI MTARC2 GSTT1 TGFB1 CD1D TMEM106B PKIG MID1 DDC KRT18 SPC24 PPARD ZBP1 MIR21 ATP7B RGS4 TRPA1 ARRB1 CARD8 KHK NMNAT1 HMGA1 APOBEC3H FRG1 HMGB1
MIR25 CYP2E1 BCL2L11 SLC25A5 DFFB GABRB3 CCN4 C1QA BIRC5 NPBWR2 MYD88 NR1I3 REST DUSP1 RGS1 MIF4GD ABCE1 ABL1 GPR4 AMFR IGFBP3 RETN PEA15 CSF2 TRAF4
TREX1 RNF31 MAPK7 MAGED1 SOX3 STK16 CD40 PIK3CG PTH RBP4 RAC1 EIF2AK2 TGFB3 GFI1 RGMA BMP4 SFRP1 MET CASP9 HSF1 LRRK2 TXNRD1 PROS1 STAT2 CRH
IHG1 RPS6KB1 MLX CACNA1D MIR15A AMBP RAD51D TIPE2 MIR142 KCNJ12 SECISBP2L SHANK2 UGT1A1 POLG SUPT6H TRA ELAVL1 AZGP1 MAVS PRKD3 CD1C SLC41A1 ALPL TFE3 APOA4
LYN FZR1 TMSB4X SND1 NEU1 PRKCA NOD2 SMAD4 TNFSF4 SMAD7 ESR2 LCP2 SPINK1 LDLR HTR4 CERT1 GYPA SOCS3 FFAR1 IL1RN IFNB1 XPNPEP2 SNRPN PRKCD ADORA2A
MBL2 SPTAN1 NCOA3 STAT5A RARB CETP CYP19A1 DEFB104B DLC1 MYH9 CCAR2 MX1 STAT1 CASP8AP2 GPR55 LHX4 TBP GRIN2C IGF2R NR1H3 IL6 GHRL KHDRBS1 COL1A2 SF1
KCNK18 IDH1 NUF2 ADARB1 BTBD1 SLC40A1 PLN TIMP3 ADAM10 SIRT1 NAA15 MIR326 TRAF2 CCNB1 GDF9 UCHL1 CKS1B AATF CAV1 TRPM5 DAXX CTSC GABRA4 HOTAIR CXCL1
IL4R OTUB1 AFP MRAP2 LPA HSD17B1 PPARA SLC31A1 DNAJC12 CTSD HMGA2 SMAD3 MIR182 CAT ARHGEF25 IL1RAP CNR2 SSTR5 GABBR1 SRC IFNG MMP12 ELAVL4 GCG DNMT1
IAPP MIR184 ADM2 RAMP3 MARK4 IFNL3 CYP7B1 RUNX2 SLC22A2 CDC25C MIR20B BDNF FKBP8 MIR105-1 PIN1 SP100 FLT3 MIR155 ATM TPH1 ILK HCN4 ADAR AURKA TLR9
SPHK1 SRSF3 CALR RBBP7 GP6 TRPC4 F10 CASP2 LEF1 ERN1 REG3A PPP2R5A HLA-DRA LCAT AKR1B10 HSPA5 FLT3LG TTK HLA-B RXRG RAB7A PROC CYP3A5 DPP4 MIRLET7A1
AQP3 IL15 TLR4 PRODH DOCK1 HDAC3 ITGB3 IFNA2 SERPINE1 SSTR2 IL18 CDC20 PREX1 CEBPB GSTP1 PRL LMNA MTARC1 PICK1 CYP27B1 NDNF TEK YY1 CACNA1H G3BP1
ARF6 SMN2 HRAS BCL2 MIR29A TSC22D3 RELA H2AX NEFL PTGDS IL1B AOC3 IL13RA2 RET TRPV1 IGBP1 XPC KPNA1 GBA2 ACAT1 MIRLET7A3 OPRM1 CSF1 APOE MPO
CD274 EGR1 NTF3 ADIPOQ HAMP MIR210 RALB PKDCC RCAN1 AGTR1 PUM1 ANP32B FXYD2 ADAMTS9 TRIM11 TIMP2 CACNA1C MIR221 KAT5 PAX2 POU2F1 GNB1 ALDH2 LGALS3 MAP1LC3B
SP3 SNX1 CCNE1 POU5F1 MS4A12 DHCR7 NOD1 IRF3 NUCLEOLIN CBL ELF4 TARBP2 NBAS PRLR KLK3 TNFRSF11B SCUBE3 KAT2B XAF1 HSPA1A GAS1 LIF POLR1D F12 CREB1
SELP TNFRSF10A LYZ BRCA2 NOS2 GIP H2BC21 MUC5AC DCLRE1C PDX1 MAPK3 NR3C2 ARPC2 HMOX1 IFNAR2 SOCS1 PLAGL2 FGF23 RNF128 CYGB PTPRJ ERVW-1 SPRY1 SNCA INHBA
CDKN1B KCNE1 PRG2 IRF7 KLF6 DEK COL4A6 EZH2 INHA SPP1 SMARCA4 CSK HSPA1B CXCL10 FZD7 VASH1 RHEB RBPJ NUMA1 STAT3 TAP1 CYP11A1 F2R ADCYAP1 C1QTNF3
NRG1 PROCR PTN FGF2 ISG15 GH1 PDIA6 FBXW7 TLR2 RAP1GAP2 MALT1 ADAM12 CAMP GNA12 F2 NR5A1 APOBEC3C PER1 VIP SLC16A2 SHBG MIR145 RNF115 IPO13 HSP90AA1
PDCD4 CHRM3 LRRC8A REM2 LGALS1 ZC3H12C CDH1 SLC30A1 DDB1 HSPA8 BCHE COMP NAIP CAST POMC GBF1 NEDD4 FOXO4 APOA1 MYL9 PTGIR IGF1 CHGA CNTF HTT
UBR5 KNL1 PTK2 ERVK-18 ALK CTH GREM1 NPW ANG NTS WT1 TOP2A SERPINC1 BGLAP GPR35 GSN CLOCK TRPM8 YEATS4 MIR217 ADM BIRC3 MEIS1 BMPR2 APH1A
PSEN1 UBC SLC10A2 PTK6 SRP14 F5 SLC17A3 AR CTCFL ABCB1 TNFSF10 IFI16 PRSS3 SAA@ NOS3 GRM3 ULBP2 NGFR ETV6 AURKB DERL1 LAMP1 NANOG SOST IGFBP1
NR2F1 RARA FGF7 NUB1 PLPP2 ARL2BP GPR17 UTS2B SYT2 IPO7 GABRB2 CNR1 MADD NPM1 NOC2L SLC34A2 CLCN3 POLB ARL1 CCR7 MAP3K14 SLCO1B1 HAVCR1 SERPINB3 TRIM5
NR1H2 IFNAR1 RELB MAPK8 ENTPD1 CUL4A CD46 GLI1 HLA-C CYP2U1 CLEC4M CEPT1 DICER1 RASGRF2 SLC25A6 ESD PSME3 SLCO2B1 CTTN CRHR2 LRP1 ANXA6 CHRNA7 CYP1A1 RNU6-6P
RASSF5 RUNX1 MYOD1 MIR1-1 CA9 MMP9 ADD1 PRSS8 LTF MIR223 LYPLA1 ARPC3 BSG TRPC1 FGFR1 MICA SKIL CRTC1 MAPK14 SLC22A11 RHOXF2 VEGFA SERPINA6 SCARB1 DDX5
CDK1 ARL4D PNPLA6 RBBP4 GRK6 UGT1A4 XPA IL3 TRIB3 TGFB1I1 TRAF6 XDH SLC12A5 KCNJ4 PITPNM1 AGO2 MDM4 PEBP1 CDH13 IRGM PKD2 HGF PRDX2 TICAM1 RTN4
S100A6 ATP2B4 GAD2 NR3C1 ARRB2 PBX1 ACSL3 TRPC5 ABALON MIR31 VHL SH3KBP1 BRSK2 MAPRE3 IRS4 SERPINA1 IL15RA ADNP CXXC1 LMO2 P2RY6 DIABLO NTRK2 CD14 PCNA
RAD51 SPPL2A CNOT6 MIR222 PLPP3 NPR1 AGER GABRA3 ZMIZ1 WNT5A DAB2 KCNQ1 EGLN1 PLA2G10 PDIA2 RPS3 GAL CLSPN ID1 RIPK2 PPP1R13L EML4 FGF1 ADORA1 ITCH
BTBD2 POLH NPPA TACR2 NAT2 PAXIP1 MAPK13 VAPB ETV1 GIMAP5 WEE1 TNFRSF12A S1PR1 RECQL5 CDK5R1 THBS1 MITF MAFA SUPT16H FMR1 KL CORT DDAH1 SHH CLEC4A
KCNJ14 EDNRB PARD6A CCDC6 AKT1 AGTRAP SMAD2 CYP3A4 SOX10 GABRB1 BCL6 BCL2L10 GPER1 TLE4 GHRH EPO HNRNPC PRDM1 CBX1 SPIN2B BLM PARK7 ESRRG NDC80 ASIC1
F2RL1 MAPT HPSE SMG6 CD22 P2RX7 LEP CYBB KLF4 ESR1 SERPINE2 TNFRSF1A VDR RNF7 NPB MIR16-1 RIPK3 H2AC20 PIAS3 ZBTB32 BRF1 FOS SLC27A4 ARHGAP5 TNKS
RASGRF1 CYP17A1 WASF2 NPHS1 YES1 CDT1 IKBKG IGF2 CSTA AGXT2 RFC4 MIR1908 DHX34 IRF9 CDC37 NCOA7 VEGFC HTATIP2 PKD1 NAA10 SAA1 GDF15 SQSTM1 TNFSF15 MIR1-2
TRIM15 PML NEO1 CRHR1 HDAC1 PAX5 CRYAB A2M RNASE2 SLC22A4 TFAP2A CCL2 PLD1 BRAF PKP2 TAC1 NPBWR1 MIR126 HSD17B2 MFSD2A ACE2 IFNL2 PPP2CA MYCN HIPK2
SPRY2 HDAC9 FBP1 IL36G BMP6 CXCL12 OPRD1 CD1B IL13 ROCK1 PIEZO1 DEFB4A BMI1 CD40LG EDNRA DNAJA3 DCTN2 MX2 BBC3 FADD EFNB2 LGALS4 RYK CAPN1 SERPING1
VCP ADORA3 HIVEP3 ANXA1 EIF4G2 CCND1 GATA1 GDNF MAP3K8 RAD23B FPR3 THPO HSPBP1 FOXO1 HNF4A STAU1 CLEC7A WRAP53 ELN IL1A CGA PRKCH NFKB1 DACH1 DEFB104A
MIR331 SULT2A1 SLC2A1 TP73 FKBP4 PRKN DBI HIF1A TJP1 JUN FUS L1CAM MTTP HSD11B2 JPH2 PCSK9 APOBEC3F EEF1A1 PRKAA2 CSF3 MICB NHERF1 KCNA5 HEPH KDR
SELL NEWENTRY IL11 DKK1 UNC93B1 EID2 ITGAV CDC42 APLP1 PGR SFPQ EPCAM TERF2 FUNDC1 NQO1 PGF BMP7 TIAM1 PLK1 GABRG2 TAC4 MFN1 EPOR ATP2B2 CHEK2
MT-ATP6 MSH2 TREML1 MOV10 MDM2 TLK1 GJA1 TRPC7 NCSTN CLCA1 JPH1 CHM MIR130B APOBEC3D SOD1 B3GALT5 CD70 PLXNB1 SERPINB6 TOP1 CBX5 TSG101 NRAS SEMA3F EGLN3
CKB CRP FOLH1 EP300 TACR1 GRIN2B CARD11 TGFBR1 NUP214 RPA1 LGALS8 KCNK9 MIR143 KCNJ11 RAF1 EMX2 MTOR IL2 MAPK1 NLRP3 SERPINB13 IL17A BCAR1 BMP2 SIAH1
BIRC2 STK11 PROK1 KRAS SULT1A1 PTPRD RUVBL2 CD209 AZIN2 E2F1 VIM BID KEAP1 GNG2 CD48 TP53BP1 PHB1 IRAK4 WFS1

Gene list: endogenous
